# negative regulation of cell volume

Organism: Homo sapiens
Source: Gene Ontology annotations
Aspect: biological process
Evidence codes: IDA direct assay; IEA electronic annotation; IMP mutant phenotype; ISS sequence or structural similarity

Any process that decreases cell volume.

Genes annotated directly (5):
- ANO6 (anoctamin 6): involved in, IMP (occurs in macrophage) PMID:25651887; IEA
- CLCN3 (Cl-/H+ antiporter 3): involved in, IMP PMID:12183454
- KCNMA1 (potassium calcium-activated channel subfamily M alpha 1): involved in, IDA PMID:12388065
- P2RX7 (purinergic receptor P2X 7): involved in, IMP PMID:25651887; IEA
- SHANK3 (SH3 and multiple ankyrin repeat domains 3): involved in, ISS (occurs in neural cell; occurs in brain)

Identifier: GO:0045794
Parent terms: is a cell volume homeostasis
